# Tonsil-L2-IgG+ PC Precursor

Organism: Homo sapiens
Source: Enrichr library Azimuth 2023
Set type: marker genes of a cell type
Resource: https://azimuth.hubmapconsortium.org/

Genes (9):
- C1orf167 (chromosome 1 open reading frame 167)
- CNKSR1 (connector enhancer of kinase suppressor of Ras 1)
- DDOST (dolichyl-diphosphooligosaccharide--protein glycosyltransferase non-catalytic subunit)
- PDIK1L (PDLIM1 interacting kinase 1 like)
- PIK3CD-AS2 (PIK3CD antisense RNA 2)
- PINK1 (PTEN induced kinase 1)
- SMPDL3B (sphingomyelin phosphodiesterase acid like 3B)
- SRM (spermidine synthase)
- THEMIS2 (thymocyte selection associated family member 2)
